# BIOCARTA_MRP_PATHWAY

Organism: Homo sapiens
Source: MSigDB C2, Enrichment Map gene sets

Genes (6):
- ABCB1 (ATP binding cassette subfamily B member 1)
- ABCB11 (ATP binding cassette subfamily B member 11)
- ABCB4 (ATP binding cassette subfamily B member 4)
- ABCC1 (ATP binding cassette subfamily C member 1 (ABCC1 blood group))
- ABCC3 (ATP binding cassette subfamily C member 3)
- GSTP1 (glutathione S-transferase pi 1)
